Set: MP:0006099 thin cerebellar granule layer
Species: Mus musculus
Database: Enrichr library MGI Mammalian Phenotype 2017
Set type: genes associated with a phenotype

Genes (10):
- Afg3l2 (AFG3-like AAA ATPase 2)
- Astn1 (astrotactin 1)
- Cit (citron)
- Gas1 (growth arrest specific 1)
- Grin2c (glutamate receptor, ionotropic, NMDA2C (epsilon 3))
- Hgs (HGF-regulated tyrosine kinase substrate)
- Kcnj6 (potassium inwardly-rectifying channel, subfamily J, member 6)
- Neurod4 (neurogenic differentiation 4)
- Rb1 (RB transcriptional corepressor 1)
- Trp53 (transformation related protein 53)
